Organism: Mus musculus
Source: TransmiR v3, ChIP-seq

Level 1: binding at a predicted promoter (132):
mmu-let-7a-2 mmu-let-7i mmu-mir-100 mmu-mir-101c mmu-mir-106b mmu-mir-12180 mmu-mir-12182 mmu-mir-12188 mmu-mir-12191 mmu-mir-12193 mmu-mir-12196 mmu-mir-12202 mmu-mir-12203 mmu-mir-125b-1 mmu-mir-125b-2 mmu-mir-128-2 mmu-mir-135a-1 mmu-mir-137 mmu-mir-138-2 mmu-mir-139 mmu-mir-141 mmu-mir-143 mmu-mir-145a mmu-mir-151 mmu-mir-1843a
mmu-mir-187 mmu-mir-1893 mmu-mir-1903 mmu-mir-1934 mmu-mir-1941 mmu-mir-1942 mmu-mir-1945 mmu-mir-1946b mmu-mir-1956 mmu-mir-1962 mmu-mir-1970b mmu-mir-1970c mmu-mir-200c mmu-mir-21c mmu-mir-25 mmu-mir-26b mmu-mir-28a mmu-mir-3063 mmu-mir-3073a mmu-mir-3073b mmu-mir-3075 mmu-mir-3081 mmu-mir-3083b mmu-mir-3088 mmu-mir-3095
mmu-mir-3100 mmu-mir-322 mmu-mir-326 mmu-mir-338 mmu-mir-342 mmu-mir-34a mmu-mir-351 mmu-mir-3968 mmu-mir-486a mmu-mir-503 mmu-mir-504 mmu-mir-5103 mmu-mir-5112 mmu-mir-5113 mmu-mir-5119 mmu-mir-5135 mmu-mir-5620 mmu-mir-5625 mmu-mir-5627 mmu-mir-6236 mmu-mir-6239 mmu-mir-6353 mmu-mir-6356 mmu-mir-6361 mmu-mir-6367
mmu-mir-6369 mmu-mir-6374 mmu-mir-6390 mmu-mir-6391 mmu-mir-6392 mmu-mir-6397 mmu-mir-6405 mmu-mir-6415 mmu-mir-6546 mmu-mir-688 mmu-mir-6896 mmu-mir-6914 mmu-mir-6915 mmu-mir-692-2 mmu-mir-6930 mmu-mir-695 mmu-mir-6951 mmu-mir-6963 mmu-mir-6974 mmu-mir-6977 mmu-mir-6988 mmu-mir-6995 mmu-mir-6996 mmu-mir-6999 mmu-mir-700
mmu-mir-7003 mmu-mir-7009 mmu-mir-7011 mmu-mir-7012 mmu-mir-7015 mmu-mir-7023 mmu-mir-7032 mmu-mir-7047 mmu-mir-7050 mmu-mir-7055 mmu-mir-7059 mmu-mir-7065 mmu-mir-7073 mmu-mir-7081 mmu-mir-7084 mmu-mir-7085 mmu-mir-7087 mmu-mir-7119 mmu-mir-7237 mmu-mir-762 mmu-mir-7650 mmu-mir-7656 mmu-mir-7658 mmu-mir-7671 mmu-mir-7682
mmu-mir-7b mmu-mir-8095 mmu-mir-8096 mmu-mir-8105 mmu-mir-8108 mmu-mir-8115 mmu-mir-93

Level 2: binding at a promoter supported by high-throughput data (136):
mmu-mir-1839 mmu-mir-7670 mmu-mir-8101 mmu-mir-7655 mmu-mir-207 mmu-mir-6955 mmu-mir-546 mmu-mir-7647 mmu-mir-1b mmu-mir-7024 mmu-mir-7026 mmu-mir-30d mmu-mir-22 mmu-mir-6948 mmu-mir-92b mmu-mir-7052 mmu-mir-7068 mmu-mir-30c-1 mmu-mir-3473g mmu-mir-7a-1 mmu-mir-6952 mmu-mir-1291 mmu-mir-1902 mmu-mir-7028 mmu-mir-1306
mmu-mir-103-1 mmu-mir-294 mmu-mir-1938 mmu-mir-26a-2 mmu-mir-293 mmu-mir-6967-2 mmu-mir-6966 mmu-mir-6900 mmu-mir-760 mmu-mir-6975 mmu-mir-5124a mmu-mir-761 mmu-mir-290a mmu-mir-3064 mmu-mir-6967-1 mmu-mir-6911 mmu-mir-6898 mmu-mir-5131 mmu-mir-7036b mmu-mir-129-2 mmu-mir-6907 mmu-mir-3569 mmu-mir-6938 mmu-mir-7054 mmu-mir-5114
mmu-mir-295 mmu-mir-378a mmu-mir-6905 mmu-mir-15a mmu-mir-146a mmu-mir-3077 mmu-mir-7115 mmu-mir-6920 mmu-mir-6359 mmu-mir-6978 mmu-mir-5125 mmu-mir-16-1 mmu-mir-1192 mmu-mir-3473e mmu-mir-7030 mmu-mir-33 mmu-mir-292a mmu-mir-664 mmu-mir-6910 mmu-mir-7657 mmu-mir-2861 mmu-mir-7033 mmu-mir-7046 mmu-mir-874 mmu-mir-3960
mmu-mir-101a mmu-mir-7021 mmu-mir-7016 mmu-mir-6984 mmu-mir-1948 mmu-mir-719 mmu-mir-339 mmu-mir-7000 mmu-mir-30a mmu-mir-6990 mmu-mir-1894 mmu-mir-30c-2 mmu-mir-7022 mmu-mir-6994 mmu-mir-7077 mmu-mir-291a mmu-mir-6913 mmu-mir-8102 mmu-mir-7676-2 mmu-mir-3473d mmu-mir-670 mmu-mir-6541 mmu-mir-21a mmu-mir-3618 mmu-mir-149
mmu-mir-425 mmu-mir-1929 mmu-let-7b mmu-mir-6997 mmu-mir-7090 mmu-mir-7078 mmu-mir-697 mmu-mir-30e mmu-mir-7668 mmu-mir-6998 mmu-mir-8098 mmu-mir-129-1 mmu-mir-8094 mmu-mir-7118 mmu-mir-1958 mmu-mir-5619 mmu-mir-2139 mmu-mir-7037 mmu-mir-693 mmu-mir-6979 mmu-mir-343 mmu-mir-3061 mmu-mir-6928 mmu-mir-6418 mmu-mir-191
mmu-mir-291b mmu-mir-3094 mmu-mir-7212 mmu-mir-7075 mmu-mir-8114 mmu-mir-7243 mmu-mir-7669 mmu-mir-6986 mmu-let-7c-2 mmu-mir-6935 mmu-mir-5623

Transcription factor: Ncor2 (nuclear receptor co-repressor 2)
